CDP phosphatase activity
Schizosaccharomyces pombe, Gene Ontology annotations

Catalysis of the reaction: CDP + H2O = CMP + phosphate.

Identifier: GO:0036384
Synonyms: CDPase activity; cytidine diphosphatase activity; cytidine-diphosphatase activity
Parent terms: is a nucleoside diphosphate phosphatase activity
Aspect: molecular function
Evidence codes: IDA direct assay

Genes annotated directly (1):
- ynd1 (apyrase): enables, IDA PMID:12686557
